# critical cell size at START (G1 cell-size checkpoint): decreased

Organism: Saccharomyces cerevisiae S288C
Source: Saccharomyces Genome Database phenotype annotations

The cell volume (or size) which must be attained before cells can pass through START, a checkpoint which operates in G1, and commit to a full round of cell division.

Genes whose perturbation gives this phenotype (22):
- CBS1 (Cbs1p): null, homozygous diploid, critical cell size of mothers and virgin daughters is reduced; birth size of virgin daughters is als PMID:23234503
- CLN2 (cyclin CLN2): activation, classical genetics PMID:2569741; activation, classical genetics, synchronized by elutriation PMID:9738503
- CLN3 (cyclin CLN3): activation, classical genetics PMID:2907481; overexpression, classical genetics PMID:2907481; activation, heterozygous diploid, mutation is fully dominant PMID:2907481; 1 more
- CYS4 (cystathionine beta-synthase CYS4): overexpression, classical genetics PMID:22438835
- FAR1 (cyclin-dependent protein serine/threonine kinase inhibiting protein FAR1): null, classical genetics, glucose medium, budding and DNA synthesis start at a smaller relative cell size PMID:15520229
- GPA2 (guanine nucleotide-binding protein subunit alpha): null, classical genetics, glucose medium PMID:15520229
- GPR1 (Gpr1p): null, classical genetics, glucose medium PMID:15520229
- MCK1 (serine/threonine/tyrosine protein kinase MCK1): null, homozygous diploid, critical cell size decreased by 10 fL PMID:12477387
- MRPL49 (mitochondrial 54S ribosomal protein bL21m MRPL49): null, homozygous diploid, critical cell size of mothers and virgin daughters is reduced; birth size of virgin daughters is als PMID:23234503
- MSA1 (Msa1p): overexpression, classical genetics PMID:18160399
- RIE1 (Rie1p): null, classical genetics, cell volume at budding is reduced, and this reduction requires the presence of Cln3 PMID:33480968
- RIP1 (ubiquinol--cytochrome-c reductase catalytic subunit RIP1): null, homozygous diploid, critical cell size decreased by 10 fL PMID:12477387
- ROM2 (Rho family guanine nucleotide exchange factor ROM2): null, homozygous diploid, critical cell size of mothers and virgin daughters is reduced; birth size of virgin daughters is als PMID:23234503
- RPL16B (60S ribosomal protein uL13 RPL16B): null, heterozygous diploid, critical cell size of mothers and virgin daughters is reduced; birth size of virgin daughters is als PMID:23234503
- RPL36B (60S ribosomal protein eL36 RPL36B): null, homozygous diploid, critical cell size of mothers and virgin daughters is reduced; birth size of virgin daughters is als PMID:23234503
- RPL42A (60S ribosomal protein eL42 RPL42A): null, homozygous diploid, critical cell size of mothers and virgin daughters is reduced; birth size of virgin daughters is als PMID:23234503
- SAC1 (phosphatidylinositol-3-phosphatase SAC1): null, homozygous diploid, critical cell size decreased by 10 fL PMID:12477387
- SFP1 (zinc-coordinating transcription factor SFP1): null, homozygous diploid, critical cell size of 39.23 fl compared to 61.53 fl in wild type cells; birth size is also reduced PMID:22438835
- SRL3 (DNA-binding protein SRL3): null, classical genetics, clear reduction in cell volume at budding PMID:24374311
- WHI3 (mRNA-binding protein WHI3): null, classical genetics PMID:11691832
- WHI5 (transcriptional repressor WHI5): null, classical genetics, dramatic advancement of Start based on a reduction in the cell size required for budding from ~35 fl PMID:15210110; reduction of function, classical genetics, mutant has reduced cell volume, decreased cell protein, early entry to S phase, and early activation PMID:27094800; null, classical genetics, greatly diminished critical cell size and a reduction in the length of the G1 phase compared to wt PMID:28357252
- YJR114W: null, homozygous diploid, critical cell size of mothers and virgin daughters is reduced; birth size of virgin daughters is als PMID:23234503
